Regulator: DOT1L (DOT1 like histone lysine methyltransferase)
Species: Homo sapiens
Database: RegNetwork

Targets (1):
MLLT10
